Organism: Dictyostelium discoideum
Source: Gene Ontology annotations
Aspect: molecular function
Evidence codes: IBA biological aspect of ancestor; IEA electronic annotation; ISS sequence or structural similarity

Genes annotated directly (1):
- nmt: enables, IEA; ISS; IBA

GO term: glycylpeptide N-tetradecanoyltransferase activity
Catalysis of the reaction: tetradecanoyl-CoA + glycyl-peptide = CoA + N-tetradecanoylglycyl-peptide.
Identifier: GO:0004379
Synonyms: N-myristoyltransferase activity
Parent terms: is a myristoyltransferase activity
